Set: Bleeding Tendency
Species: Homo sapiens
Database: Harmonizome dataset DisGeNET Gene-Phenotype Associations
Description: disease cluster belonging to disease group hematological (Genetic Association Database)
Link: https://www.disgenet.org/browser/0/1/0/C1458140
Set type: phenotype
Association: gene-phenotype associations curated from genetic association studies
Measurement: genetic association by data aggregation from genome-wide association and other genetic association studies

Genes (70):
- A2ML1 (alpha-2-macroglobulin like 1)
- ABCG5 (ATP binding cassette subfamily G member 5)
- ABCG8 (ATP binding cassette subfamily G member 8)
- ACP2 (acid phosphatase 2, lysosomal)
- ACVRL1 (activin A receptor like type 1)
- AKR1D1 (aldo-keto reductase family 1 member D1)
- ANO6 (anoctamin 6)
- ARF1 (ARF GTPase 1)
- ARFGEF2 (ARF guanine nucleotide exchange factor 2)
- BRAF (B-Raf proto-oncogene, serine/threonine kinase)
- CISD2 (CDGSH iron sulfur domain 2)
- COG6 (component of oligomeric golgi complex 6)
- COL1A1 (collagen type I alpha 1 chain)
- COL5A1 (collagen type V alpha 1 chain)
- COL5A2 (collagen type V alpha 2 chain)
- ENG (endoglin)
- ERMARD (ER membrane associated RNA degradation)
- F11 (coagulation factor XI)
- F7 (coagulation factor VII)
- F9 (coagulation factor IX)
- FAH (fumarylacetoacetate hydrolase)
- FCGR2C (Fc gamma receptor IIc (gene/pseudogene))
- FGA (fibrinogen alpha chain)
- FGB (fibrinogen beta chain)
- FGG (fibrinogen gamma chain)
- FLI1 (Fli-1 proto-oncogene, ETS transcription factor)
- FLNA (filamin A)
- FYB1 (FYN binding protein 1)
- G6PC1 (glucose-6-phosphatase catalytic subunit 1)
- GALT (galactose-1-phosphate uridylyltransferase)
- GATA1 (GATA binding protein 1)
- GGCX (gamma-glutamyl carboxylase)
- HPS3 (HPS3 biogenesis of lysosomal organelles complex 2 subunit 1)
- ITGB3 (integrin subunit beta 3)
- JAK2 (Janus kinase 2)
- KAT6B (lysine acetyltransferase 6B)
- KRAS (KRas proto-oncogene, GTPase)
- LMAN1 (lectin, mannose binding 1)
- LZTR1 (leucine zipper like post translational regulator 1)
- MAP1B (microtubule associated protein 1B)
- MAP2K1 (mitogen-activated protein kinase kinase 1)
- MPI (mannose phosphate isomerase)
- MPL (MPL proto-oncogene, thrombopoietin receptor)
- MRAS (muscle RAS oncogene homolog)
- NEDD4L (NEDD4 like E3 ubiquitin protein ligase)
- NRAS (NRAS proto-oncogene, GTPase)
- PEX12 (peroxisomal biogenesis factor 12)
- PIGA (phosphatidylinositol glycan anchor biosynthesis class A)
- PTPN11 (protein tyrosine phosphatase non-receptor type 11)
- RAF1 (Raf-1 proto-oncogene, serine/threonine kinase)
- RASA1 (RAS p21 protein activator 1)
- RASA2 (RAS p21 protein activator 2)
- RFT1 (RFT1 glycolipid translocator homolog)
- RIT1 (Ras like without CAAX 1)
- RPS14 (ribosomal protein S14)
- RRAS (RAS related)
- SF3B1 (splicing factor 3b subunit 1)
- SLC7A7 (solute carrier family 7 member 7)
- SLFN14 (schlafen family member 14)
- SMAD4 (SMAD family member 4)
- SMPD1 (sphingomyelin phosphodiesterase 1)
- SOS1 (SOS Ras/Rac guanine nucleotide exchange factor 1)
- SOS2 (SOS Ras/Rho guanine nucleotide exchange factor 2)
- STIM1 (stromal interaction molecule 1)
- TET2 (tet methylcytosine dioxygenase 2)
- THPO (thrombopoietin)
- TMTC3 (transmembrane O-mannosyltransferase targeting cadherins 3)
- VKORC1 (vitamin K epoxide reductase complex subunit 1)
- VPS13A (vacuolar protein sorting 13 homolog A)
- VWF (von Willebrand factor)
